ITGA7 (Homo sapiens): relations recorded in MSigDB transcription factor motif sets

ITGA7 has its expression controlled by AR; ATP12A; CUX1; ESRRA; LMO2; MEF2A; MYOD1; NF1; PAX2; PAX4; PTF1A; SRF; STAT5A; STAT6; TBP; TCF3.